Set: CCDC101
Species: Homo sapiens
Database: Enrichr library BioPlex 2017
Set type: proteins that physically interact with the named protein or belong to its complex
Resource: http://bioplex.hms.harvard.edu/

Genes (54):
- TAF6L (TATA-box binding protein associated factor 6 like)
- DTNB (dystrobrevin beta)
- TPM3 (tropomyosin 3)
- IFT57 (intraflagellar transport 57)
- TAF5L (TATA-box binding protein associated factor 5 like)
- CEP250 (centrosomal protein 250)
- C6orf118 (chromosome 6 open reading frame 118)
- ZZZ3 (zinc finger ZZ-type containing 3)
- RABGAP1L (RAB GTPase activating protein 1 like)
- MPRIP (myosin phosphatase Rho interacting protein)
- SUPT7L (SPT7 like, STAGA complex subunit gamma)
- KIF5B (kinesin family member 5B)
- IKZF5 (IKAROS family zinc finger 5)
- INAVA (innate immunity activator)
- TADA1 (transcriptional adaptor 1)
- WDR37 (WD repeat domain 37)
- ITPRID2 (ITPR interacting domain containing 2)
- SNAP29 (synaptosome associated protein 29)
- SPC24 (SPC24 component of NDC80 kinetochore complex)
- KAT14 (lysine acetyltransferase 14)
- TAF12 (TATA-box binding protein associated factor 12)
- BANP (BTG3 associated nuclear protein)
- WDR5 (WD repeat domain 5)
- SH3GL1 (SH3 domain containing GRB2 like 1, endophilin A2)
- EDC4 (enhancer of mRNA decapping 4)
- TADA2B (transcriptional adaptor 2B)
- VBP1 (VHL binding protein 1)
- YEATS2 (YEATS domain containing 2)
- TP53BP2 (tumor protein p53 binding protein 2)
- C1orf122 (chromosome 1 open reading frame 122)
- TAF9B (TATA-box binding protein associated factor 9b)
- CHGA (chromogranin A)
- KNSTRN (kinetochore localized astrin (SPAG5) binding protein)
- CATSPER4 (cation channel sperm associated 4)
- REPS1 (RALBP1 associated Eps domain containing 1)
- INSYN2A (inhibitory synaptic factor 2A)
- TFPT (TCF3 fusion partner)
- KIF2C (kinesin family member 2C)
- TADA3 (transcriptional adaptor 3)
- CARD8 (caspase recruitment domain family member 8)
- DTNA (dystrobrevin alpha)
- TADA2A (transcriptional adaptor 2A)
- ATXN7L3 (ataxin 7 like 3)
- MBIP (MAP3K12 binding inhibitory protein 1)
- TCF12 (transcription factor 12)
- TCF4 (transcription factor 4)
- KAT2B (lysine acetyltransferase 2B)
- FYCO1 (FYVE and coiled-coil domain autophagy adaptor 1)
- BMERB1 (bMERB domain containing 1)
- FAAP100 (FA core complex associated protein 100)
- SUPT3H (SPT3 homolog, SAGA and STAGA complex component)
- RAB11FIP5 (RAB11 family interacting protein 5)
- SUPT20H (SPT20 homolog, SAGA complex component)
- KAT2A (lysine acetyltransferase 2A)
